Disease: primary ciliary dyskinesia 29
Species: Homo sapiens
Database: GenCC gene-disease validity submissions
Identifier: MONDO:0014378

Genes (1):
- CCNO (cyclin O): moderate (autosomal recessive, Ambry Genetics); definitive (autosomal recessive, ClinGen) PMID:23715323 PMID:24747639; strong (autosomal recessive, Labcorp Genetics (formerly Invitae)) PMID:24747639; definitive (autosomal recessive, G2P) PMID:24747639 PMID:24824133
